Panacinar Emphysema
Homo sapiens, DisGeNET, curated associations

UMLS: C0264393
Class: Disease or Syndrome

Associated genes (12):
- SERPINA1 (serpin family A member 1): score 0.35; CTD; 1 papers
- AGER (advanced glycosylation end-product specific receptor): score 0.30; CTD; 1 papers
- CYP2A6 (cytochrome P450 family 2 subfamily A member 6): score 0.30; CTD; 1 papers
- ELN (elastin): score 0.30; CTD; 1 papers
- EPHX1 (epoxide hydrolase 1): score 0.30; CTD; 1 papers
- HMOX1 (heme oxygenase 1): score 0.30; CTD; 1 papers
- ITGB6 (integrin subunit beta 6): score 0.30; CTD; 1 papers
- MMP2 (matrix metallopeptidase 2): score 0.30; CTD; 1 papers
- MMP9 (matrix metallopeptidase 9): score 0.30; CTD; 1 papers
- MMP12 (matrix metallopeptidase 12): score 0.30; CTD; 2 papers
- TGFB1 (transforming growth factor beta 1): score 0.30; CTD; 1 papers
- TNF (tumor necrosis factor): score 0.30; CTD; 1 papers
